# hsa-miR-548d-5p

Organism: Homo sapiens
Source: DIANA-TarBase v9

Genes raised by the microRNA, by Western Blot (2):
- RUNX2 (RUNX family transcription factor 2)
- BGLAP (bone gamma-carboxyglutamate protein)

Targets supported by Chimeric fragments (2):
LMTK2, EIF5B

Targets supported by HITS-CLIP (22):
- NCOR1 (nuclear receptor corepressor 1)
- MBNL2 (muscleblind like splicing regulator 2)
- WWP1 (WW domain containing E3 ubiquitin protein ligase 1)
- HCN1 (hyperpolarization activated cyclic nucleotide gated potassium channel 1)
- OPA1 (OPA1 mitochondrial dynamin like GTPase)
- FOXJ3 (forkhead box J3)
- PRKCA (protein kinase C alpha)
- LRPPRC (leucine rich pentatricopeptide repeat containing)
- ENSG00000285827
- BLOC1S5-TXNDC5 (BLOC1S5-TXNDC5 readthrough (NMD candidate))
- ENSG00000267561
- RORB (RAR related orphan receptor B)
- LTN1 (listerin E3 ubiquitin protein ligase 1)
- DNAH6 (dynein axonemal heavy chain 6)
- PELI1 (pellino E3 ubiquitin protein ligase 1)
- HS2ST1 (heparan sulfate 2-O-sulfotransferase 1)
- TXNDC5 (thioredoxin domain containing 5)
- MED6 (mediator complex subunit 6)
- PDHA1 (pyruvate dehydrogenase E1 subunit alpha 1)
- RIF1 (replication timing regulatory factor 1)
- UBQLN1 (ubiquilin 1)
- KMT2A (lysine methyltransferase 2A)

Targets supported by HITS-CLIP, PAR-CLIP (6):
- RPS6KA3 (ribosomal protein S6 kinase A3)
- EIF3M (eukaryotic translation initiation factor 3 subunit M)
- SEC23A (SEC23 homolog A, COPII component)
- RIC1 (RIC1 partner of RAB6A GEF complex)
- ZBTB20 (zinc finger and BTB domain containing 20)
- TNPO1 (transportin 1)

Targets supported by Luciferase Reporter Assay, Western Blot, qPCR (1):
- PPARG (peroxisome proliferator activated receptor gamma)

Targets supported by PAR-CLIP (314):
XIAP, SOAT1, CTNNB1, PIGT, PRRC1, SEC62, TMED10, OTUD1, PEG10, SYNCRIP, RSPRY1, PDP2, RAB7A, SLF2, ATP2A2, LOC128125822, ADAM22, ZNF518A, REPS1, MEX3C, POU2F1, DCAF7, GPATCH2, CAPN7, RICTOR,
ANXA9, EIF3A, OXR1, SOS1, PPM1G, PPP1CC, NR2F6, ZNF121, CDC50A, PKN2, ZNF644, ACBD3, ERBIN, MARF1, ITGA2, UBR5, PLEKHA1, ANKRD40, TXLNG, NUCKS1, ACVR2B, SPTY2D1, NUDT21, USP9X, MAP3K2,
PNRC2, AMMECR1, LRP12, LRCH1, PIK3C2A, ZBTB39, LAPTM4A, WWTR1, SMCR8, ASH1L, SEPTIN8, ZFR, LTA4H, GOLM2, DUSP5, CBX3, TIPARP, JMY, ATP10D, CALM1, IL6ST, PTGFRN, WARS1, MBD6, CREBZF,
G3BP2, TRAM1, PRICKLE1, H4C8, TMEM115, OGT, BTBD3, DHCR7, RLIM, BAG3, TTC39C, GOLPH3, CAMSAP2, DENND4C, SNRNP200, YWHAG, BTG3, PLS3, KANK1, AMOTL2, TMEM167B, SPAG9, METTL2A, TARDBP, LRP6,
C2orf42, LATS1, SRSF6, ZNF462, TBL1XR1, MAPK1, TMPO, TNRC6B, M6PR, ZNF148, TRPS1, PLAG1, AGO3, ROCK2, PERP, ADSS2, PPM1A, RPRD2, WASL, DYRK1A, TTC19, STMN1, STT3B, UBE2M, INPP5A,
C5orf24, CDV3, PPP2R2A, MAT2A, TPX2, NF1, QTRT2, RNF38, SCAF11, PFN1, CD200R1, RNF6, ARL6IP5, GFPT1, CDC73, TIMCC, GLO1, SP4, CTDSPL2, MFN1, ZBTB26, HNRNPA3, DDX18, SNW1, ZNF664,
TMBIM6, CTTN, MLEC, NBN, ZBTB44, PPP1R12B, ZHX1, MAMDC2, GAN, UBE2G1, L3MBTL3, ETFA, NOTCH2, EPB41, KCTD20, PDCD10, DICER1, PCGF2, SIKE1, CDKL5, ARID2, RESF1, EP300, TPT1, CCNJ,
RNF181, BIRC6, XPO1, PHIP, LARP4, SNRK, JAG1, TMEM250, RAB21, CALM2, ZFAND5, HOMEZ, BPTF, MYLIP, TXNL1, CAPZA1, HOOK3, UBE3C, EED, CPEB2, PALS1, PTCH1, NUP58, GNAS, FCF1,
ATRN, SEC23IP, RLF, TOB1, HNRNPH3, SMIM10, CDKN1B, IRF2, FCHSD2, GNA13, POP5, FAM76B, MRPL19, IKZF5, PPP3R1, CUL5, LZTS2, TMEM138, MAPK6, QKI, CRTC2, BBX, UBE2R2, TNFRSF21, SFPQ,
SLC38A2, ARPC5, BAZ2A, RRAGA, TASOR2, SQLE, MOB1A, SMG1, WDR5, RGMB, ZNF292, SEMA3A, ZBED6, TBC1D12, API5, HSP90B1, ADM, SSR2, BMP2, SERTAD2, RAPGEF2, NSUN3, CASK, DCDC1, SMAD4,
NUFIP2, ETF1, KLHL28, CNST, LSM14A, PTDSS1, VEZT, RBBP6, TRAM2, SAMTOR, CPT1A, TCEAL9, CUL2, ADRM1, VCF2, TP53INP1, MCM4, TOM1L2, GMFB, ZNF410, HNRNPR, NR3C1, RGS1, PURB, CCNA2,
DNAJB4, THEMIS2, ZDHHC7, MIDEAS, MRPL3, ELK1, CLPTM1, MARCHF6, BCL11A, LPCAT3, MED13, SLC36A4, CEP295, MCL1, PTBP1, RBM14, RRN3, USP38, TRIB1, BACH1, SH3BGRL, PABPC1, DIPK1A, SOX12, KHSRP,
EEIG1, APEX1, AP3M1, ST7, RNF11, RHOA, PPP3CA, SLC39A1, MAP3K3, VAMP3, ZBTB34, ABCE1, SLFN11, UPF2

Targets supported by Western Blot, qPCR (1):
CEBPA

Targets supported by qCLASH (4):
C8orf76, MCM6, NRDC, THUMPD2
